# familial hemophagocytic lymphohistiocytosis 5

Organism: Homo sapiens
Source: Rat Genome Database disease ontology annotations
Evidence codes: EXP inferred from experiment; IAGP association of genotype and phenotype

A hemophagocytic lymphohistiocytosis that has material basis in a mutation of the STXBP2 gene on chromosome 19p13.2.

Genes annotated directly (2):
- STXBP2 (syntaxin binding protein 2): EXP from CTD; IAGP from ClinVar; IAGP from OMIM; 18 more
- STX11 (syntaxin 11): IAGP from ClinVar PMID:15703195

Identifier: DOID:0110925
Synonyms: familial hemophagocytic lymphohistiocytosis 5 with or without microvillus inclusion disease; FHL5; HLH5; HPLH5; STXBP2-RELATED CONDITION
Parent terms: is a monogenic disease; is a Familial Hemophagocytic Lymphohistiocytoses
